# Metoclopramide

Organism: Homo sapiens
Source: Enrichr library IDG Drug Targets 2022
Set type: protein targets of a drug or compound
Resource: https://drugcentral.org/

Genes (26):
DRD2, AOX1, ADRA1A, CHRM1, ADRA1D, HTR3E, SLC22A1, HTR1D, ADRA2A, HTR3A, ADRA2C, HTR3C, HTR1A, MPO, HTR2A, ADRA2B, HTR4, HTR2C, HTR1F, CYP2D6, ADRA1B, HTR3B, HTR1B, DRD3, HTR3D,
HTR2B
